Phenotype: choroid plexus epithelial cell
Species: Danio rerio
Database: ZFIN single-gene phenotypes, by affected structure or process
Description: Specialized ependymal cell that produces the cerebrospinal fluid from the blood and secretes it into the lumen of the brain and spinal chord.
Identifier: ZFA:0009304
Synonyms: choroid plexus epithelial cells
Parent terms: is a ependymal cell; part of choroid plexus
Aspect: zebrafish anatomy

Genes whose perturbation gives this phenotype (10):
- unm_zf629: (decreased distribution) unm_zf629<zf629/zf629>; sj2Tg ZDB-PUB-141127-2
- unm_zf630: (decreased distribution) unm_zf630<zf630/zf630>; sj2Tg ZDB-PUB-141127-2
- unm_zf632: (decreased distribution) unm_zf632<zf632/zf632>; sj2Tg ZDB-PUB-141127-2
- unm_zf628: (spatial pattern) unm_zf628<zf628/zf628>; sj2Tg ZDB-PUB-141127-2
- unm_zf634: (decreased distribution) unm_zf634<zf634/zf634>; sj2Tg ZDB-PUB-141127-2
- unm_zf636: (decreased distribution) unm_zf636<zf636/zf636>; sj2Tg ZDB-PUB-141127-2
- unm_zf635: (decreased distribution) unm_zf635<zf635/zf635>; sj2Tg ZDB-PUB-141127-2
- unm_zf627: (spatial pattern) unm_zf627<zf627/zf627>; sj2Tg ZDB-PUB-141127-2
- sart1 (spliceosome associated factor 1, recruiter of U4/U6.U5 tri-snRNP): (decreased distribution) sart1<zf633/zf633>; sj2Tg ZDB-PUB-141127-2
- unm_zf631: (decreased distribution) unm_zf631<zf631/zf631>; sj2Tg ZDB-PUB-141127-2
